Organism: Mus musculus
Source: Mouse Genome Informatics, Mammalian Phenotype annotations of single-gene genotypes

Genes whose perturbation gives this phenotype (2):
- B2m (beta-2 microglobulin): B2m<tm1Jae>/B2m<tm1Jae> PMID:1346234
- Tcra (T cell receptor alpha chain): Tcra<tm1Mom>/Tcra<tm1Mom> PMID:8104709

Phenotype: increased gamma-delta intraepithelial T cell number
greater number of a gamma-delta T cell present in columnar epithelia such as in the gastrointestinal tract; intraepithelial T cells often have distinct developmental pathways and activation requirements
Identifier: MP:0008350
Synonyms: increased gamma-delta intraepithelial T lymphocyte number; increased gamma-delta intraepithelial T-cell number; increased gamma-delta intraepithelial T-lymphocyte number
Parent terms: is a abnormal gamma-delta intraepithelial T cell morphology; is a increased mature gamma-delta T cell number; is a abnormal intraepithelial T cell number
